# RP11-488L18.8

Organism: Homo sapiens
Source: miEAA, NPInter mature

microRNAs (1):
hsa-miR-106a-3p
